spermatogenic failure 62
Danio rerio, Alliance of Genome Resources disease annotations

A spermatogenic failure that is characterized by male infertility due to nonobstructive azoospermia with complete metaphase arrest at the spermatocyte stage that has material basis in homozygous or compound heterozygous mutation in the RNF212 gene on chromosome 4p16.3.

Identifier: DOID:0112351
Synonyms: SPGF62
Parent terms: is a autosomal recessive disease; is a spermatogenic failure; is a azoospermia
Evidence codes: IEA electronic annotation

Associated genes (1):
- rnf212 (ring finger protein 212): implicated via orthology, IEA based on RNF212 (Hsa)
